# cellular response to oxygen levels

Organism: Homo sapiens
Source: Harmonizome dataset GO Biological Process Annotations 2023
Set type: biological process
Association: gene-biological process associations from curated gene annotations
Measurement: association by literature curation

Any process that results in a change in state or activity of a cell (in terms of movement, secretion, enzyme production, gene expression, etc.) as a result of a stimulus reflecting the presence, absence, or concentration of oxygen. (Gene Ontology, GO_0071453)

Genes (10):
- ATP6AP1 (ATPase H+ transporting accessory protein 1)
- ATP6V0A2 (ATPase H+ transporting V0 subunit a2)
- ATP6V0D1 (ATPase H+ transporting V0 subunit d1)
- ATP6V1A (ATPase H+ transporting V1 subunit A)
- ATP6V1G1 (ATPase H+ transporting V1 subunit G1)
- CPEB4 (cytoplasmic polyadenylation element binding protein 4)
- NDUFS2 (NADH:ubiquinone oxidoreductase core subunit S2)
- PICK1 (protein interacting with PRKCA 1)
- VMA12 (vacuolar ATPase assembly factor VMA12)
- VMA22 (vacuolar ATPase assembly factor VMA22)

Link: http://amigo.geneontology.org/amigo/term/GO_0071453
